ABalppaa
Caenorhabditis elegans, Alliance of Genome Resources curated wild-type expression

embryonic cell

Identifier: WBbt:0005944
Parent terms: is a embryonic cell

Genes expressed here (4):
- egl-18 (Putative transcription factor egl-18): (Nematoda Life Stage, in situ reporter) PMID:11532911
- elt-6 (Transcription factor elt-6): (Nematoda Life Stage, in situ reporter) PMID:11532911
- hlh-2 (Helix-loop-helix protein hlh-2): (Nematoda Life Stage, immunohistochemistry) PMID:9187144
- pes-1 (Forkhead box protein pes-1): (Nematoda Life Stage, in situ reporter) PMID:8162851
